Gene set: Glycerolipid metabolism
Species: Danio rerio
Database: FishEnrichr library KEGG 2019
Set type: genes taking part in a curated pathway

Genes (59):
- agk (acylglycerol kinase)
- agpat2 (1-acylglycerol-3-phosphate O-acyltransferase 2 (lysophosphatidic acid acyltransferase, beta))
- agpat3 (1-acylglycerol-3-phosphate O-acyltransferase 3)
- agpat4 (1-acylglycerol-3-phosphate O-acyltransferase 4 (lysophosphatidic acid acyltransferase, delta))
- agpat5 (1-acylglycerol-3-phosphate O-acyltransferase 5 (lysophosphatidic acid acyltransferase, epsilon))
- agpat9l (1-acylglycerol-3-phosphate O-acyltransferase 9, like)
- akr1a1a (aldo-keto reductase family 1, member A1a (aldehyde reductase))
- akr1a1b (aldo-keto reductase family 1, member A1b (aldehyde reductase))
- akr1b1.2 (aldo-keto reductase family 1, member B1 (aldose reductase), tandem duplicate 2)
- aldh16a1 (aldehyde dehydrogenase 16 family, member A1)
- aldh2.1 (aldehyde dehydrogenase 2 family member, tandem duplicate 1)
- aldh2.2 (aldehyde dehydrogenase 2 family member, tandem duplicate 2)
- aldh3a1 (aldehyde dehydrogenase 3 family, member A1)
- aldh3a2a (aldehyde dehydrogenase 3 family, member A2a)
- aldh3a2b (aldehyde dehydrogenase 3 family, member A2b)
- aldh7a1 (aldehyde dehydrogenase 7 family, member A1)
- aldh9a1a.1 (aldehyde dehydrogenase 9 family, member A1a, tandem duplicate 1)
- aldh9a1b (aldehyde dehydrogenase 9 family, member A1b)
- cel.1 (carboxyl ester lipase, tandem duplicate 1)
- cel.2 (carboxyl ester lipase, tandem duplicate 2)
- dgat1a (diacylglycerol O-acyltransferase 1a)
- dgat2 (diacylglycerol O-acyltransferase 2)
- dgkaa (diacylglycerol kinase, alpha a)
- dgkb (diacylglycerol kinase, beta)
- dgke (diacylglycerol kinase, epsilon)
- dgkh (diacylglycerol kinase, eta)
- dgki (diacylglycerol kinase, iota)
- dgkza (diacylglycerol kinase, zeta a)
- gla (galactosidase, alpha)
- glyctk (glycerate kinase)
- gpam (glycerol-3-phosphate acyltransferase, mitochondrial)
- gpat2 (glycerol-3-phosphate acyltransferase 2, mitochondrial)
- gpat3 (glycerol-3-phosphate acyltransferase 3)
- gpat4 (glycerol-3-phosphate acyltransferase 4)
- lclat1 (lysocardiolipin acyltransferase 1)
- lipca (lipase C, hepatic type a)
- lipg (lipase G, endothelial type)
- lpin1a (lipin 1a)
- lpin1b (lipin 1b)
- lpin2 (lipin 2)
- lpla (lipoprotein lipase a)
- mboat1 (membrane bound O-acyltransferase domain containing 1)
- mboat2a (membrane bound O-acyltransferase domain containing 2a)
- mboat2b (membrane bound O-acyltransferase domain containing 2b)
- mgll (monoglyceride lipase)
- mogat2 (monoacylglycerol O-acyltransferase 2)
- mogat3a (monoacylglycerol O-acyltransferase 3a)
- plpp1a (phospholipid phosphatase 1a)
- plpp2a (phospholipid phosphatase 2a)
- plpp2b (phospholipid phosphatase 2b)
- plpp3 (phospholipid phosphatase 3)
- plpp4 (phospholipid phosphatase 4)
- plpp5 (phospholipid phosphatase 5)
- pnpla2 (patatin-like phospholipase domain containing 2)
- pnpla3 (patatin-like phospholipase domain containing 3)
- ppap2d (phosphatidic acid phosphatase type 2D)
- si:dkey-172j4.3 (si:dkey-172j4.3)
- tkfc (triokinase/FMN cyclase)
- zgc:172295 (zgc:172295)
